Organism: Homo sapiens
Source: miEAA, miRPathDB GO Biological process mature

microRNAs (7):
hsa-miR-103a-3p, hsa-miR-15a-5p, hsa-miR-15b-5p, hsa-miR-195-5p, hsa-miR-26a-5p, hsa-miR-32-5p, hsa-miR-92b-3p

microRNA set: negative regulation of cytoplasmic translational elongation
